Organism: Rattus norvegicus
Source: Rat Genome Database disease ontology annotations
Evidence codes: ISO sequence orthology

Genes annotated directly (1):
- Wfdc17 (WAP four-disulfide core domain 17): ISO from OMIM; ISO from ClinVar PMID:11044805

Disease: hypogonadotropic hypogonadism 1 with or without anosmia
A hypogonadotropic hypogonadism that has material basis in mutation in the KAL1 gene on chromosome Xp22.3, sometimes in association with mutation in another gene.
Identifier: DOID:0090094
Synonyms: ANOS1-RELATED CONDITION; HH1; hypogonadotropic hypogonadism 1 with or without anosmia (Kallmann syndrome 1); KAL1; Kallmann syndrome 1; Kallmann syndrome type 1, X-linked
Parent terms: is a X-linked recessive disease; is a Kallmann syndrome
